high-affinity secondary active nitrite transmembrane transporter activity
Saccharomyces cerevisiae S288C, Gene Ontology annotations

Catalysis of the transfer of nitrite from one side of the membrane to the other, up the solute's concentration gradient. The transporter binds the solute and undergoes a series of conformational changes. Transport works equally well in either direction and is driven by a chemiosmotic source of energy. In high affinity transport the transporter is able to bind the solute even if it is only present at very low concentrations.

Identifier: GO:0015513
Synonyms: nitrite uptake permease activity
Parent terms: is a nitrate transmembrane transporter activity; is a secondary active transmembrane transporter activity
Aspect: molecular function
Evidence codes: IBA biological aspect of ancestor

Genes annotated directly (1):
- YHL008C (uncharacterized protein): enables, IBA
